Organism: Homo sapiens
Source: ChEA3 tissue library, prostate
Content: genes co-expressed with the factor in samples of this tissue

Co-expressed genes (300):
PCCB, AP1S1, ETV2, DDX28, STK32C, F12, AHCY, ECHS1, CLDND2, FAM174C, SLC39A3, MAGEA12, MAGEA2, HMBS, MAGEA6, PIERCE1, SMIM45, OXLD1, YIF1B, AIMP2, CMBL, TST, TAFA4, ATP5F1B, RPL7A,
MDH2, IFNL3P1, NEIL2, C1QBP, MTCH2, MAGEA3, PRPS1, ADCK2, UQCRFS1, RPA1, SLC25A11, RPP25L, CDK5, SFXN1, MESP2, HINT2, DLL3, DOLK, WNT10B, RPL22L1, JPT1, NIPSNAP1, SHBG, EEF2, ZNF511,
SHMT1, MRPL45, PNMA6A, ACOT2, TLE6, RSPH14, YWHAE, TMX2, TSFM, PRDX3, WRAP53, MRM3, TP53, ALOX15, EID1, COX5A, RGS9BP, MRPL40, C19orf73, MRPL12, COA4, ODAD3, RP5-1028K7.3, MCAT, DDT,
MID1IP1, HDHD5, RUVBL1, CSAG1, SURF1, SMG8, PIGW, TOMM22, GAMT, PDXP, ALDH1B1, SPG21, SLC25A10, TIGD3, MRPS12, YARS2, MRPL49, MAGEF1, CLPP, PTGES2, RP11-266L9.4, PODXL2, AIFM1, ERAL1, MARS2,
NSMCE3, PYCR1, RMI1, TTLL12, MPDU1, NT5C3B, ELAVL1, HNRNPL, LHX2, LYSMD2, GHITM, ATP5MF-PTCD1, MRPL16, EID2, MRPL57, PFKM, DLAT, NDUFAB1, SDHAF1, ECH1, PEX12, AIF1L, EMC6, INTS5, SMKR1,
MBLAC2, GARIN5A, NDUFS3, PDX1, EIF4A1, MPP2, ISOC2, CCDC106, FBXW9, FARSA, GALR2, ZNF232, C9orf43, PRDX2, ALDH18A1, KARS1, PSMD3, RAD23B, GSC, MRPL37, ACOT1, POLD2, ETFA, ANTKMT, ATIC,
POLRMTP1, RPL27, TRUB1, DUSP9, AP1M2, MRPS16, ELL3, ZNF287, RCC1L, UQCRC2, PNPO, MRPL4, SLC25A15, RPL4, EEF1A2, MLX, TIMMDC1, GPAM, GSS, TMEM106C, ME1, NT5M, MRPS18B, DCUN1D5, POGLUT2,
SIGMAR1, COPS3, PNMA6B, CKMT1B, POLE3, NUDT19, FAM86JP, VPS25, CBX8, NFS1, NCBP2AS2, AFG3L2, MRPL38, ARPC1A, EN2, MTFR1, NPM3, ARPIN-AP3S2, PRMT6, DLD, ATP5F1C, KRT10-AS1, MRPS27, ACY1, DOLPP1,
NDUFB4, MIEF1, NDUFA8, ALKBH5, ATXN10, ASNSP1, MRPL58, ABCC6P2, SEPHS1, SDHAF3, HNRNPF, RTN4RL2, CYREN, EIF3K, IL17D, THNSL1, ACADS, ZNHIT2, TMEM203, IMP3, POLDIP2, SYCE2, FOXRED1, SMARCD2, GSR,
ACAT1, TRAP1, SWI5, NAXE, EPOP, MICU2, ESRRA, PDCD2L, DCTPP1, TAF9, TXNL4A, UQCR11, TUBB8B, MTPN, ALG1, HPR, RPL3, ASPHD1, FAM81A, THEM6, ALKBH2, TMEM187, MB, LAGE3, RCC1,
MCTS2, SMIM13, RPS18, CSAG4, FZD9, TPI1P2, NUDT8, EEF1G, MMP15, MLST8, STOML2, AC018755.16, BLMH, GOT1, TACO1, ABHD8, YDJC, CDPF1, UBL4A, RRAGA, YWHAG, EIF4H, PPIA, RTL6, GPI,
RMDN3, LSM4, LONP1, RP11-314A20.1, ELAC2, SLC25A5, FKBPL, GET3, REPIN1, UQCC4, MRPL51, FADS2, TKFC, CCT3, PEX16, NDUFB10, COQ5, CCNE1, HAUS6P3, DDX49, ABCF3, VARS1, CCT2, PRKACB, PELO

Transcription factor: PRDM12 (PR/SET domain 12)
